# dna damage induced protein phosphorylation

Organism: Homo sapiens
Source: Harmonizome dataset GO Biological Process Annotations 2015
Set type: biological process

The widespread phosphorylation of various molecules, triggering many downstream processes, that occurs in response to the detection of DNA damage. (Gene Ontology, GO_0006975)

Genes (8):
- ABL1 (ABL proto-oncogene 1, non-receptor tyrosine kinase)
- ATM (ATM serine/threonine kinase)
- CHEK1 (checkpoint kinase 1)
- CHEK2 (checkpoint kinase 2)
- CRY1 (cryptochrome circadian regulator 1)
- MAP2K6 (mitogen-activated protein kinase kinase 6)
- MAPK12 (mitogen-activated protein kinase 12)
- MAPK3 (mitogen-activated protein kinase 3)

Link: http://amigo.geneontology.org/amigo/term/GO:0006975
